Disease: aflatoxins-related hepatocellular carcinoma
Species: Rattus norvegicus
Database: Rat Genome Database disease ontology annotations
Description: A hepatocellular carcinoma that develops following exposure to aflatoxin.
Identifier: DOID:5022
Parent terms: is a hepatocellular carcinoma
Evidence codes: IEP expression pattern

Genes annotated directly (2):
- Ggt1 (gamma-glutamyltransferase 1): IEP PMID:6133380
- Ephx1 (epoxide hydrolase 1): IEP PMID:6133380
